Organism: Homo sapiens
Source: Harmonizome dataset GO Biological Process Annotations 2025
Set type: biological process
Association: gene-biological process associations from curated gene annotations
Measurement: association by literature curation

Genes (10):
- CD247 (CD247 molecule)
- CD3E (CD3 epsilon subunit of T-cell receptor complex)
- CXADR (CXADR cell adhesion molecule)
- ITK (IL2 inducible T cell kinase)
- JAML (junction adhesion molecule like)
- MICA (MHC class I polypeptide-related sequence A)
- MICB (MHC class I polypeptide-related sequence B)
- SOX13 (SRY-box transcription factor 13)
- TARP (TCR gamma alternate reading frame protein)
- TCF7 (transcription factor 7)

Set: gamma-delta T cell activation
The change in morphology and behavior of a gamma-delta T cell resulting from exposure to a mitogen, cytokine, chemokine, cellular ligand, or an antigen for which it is specific. (Gene Ontology, GO_0046629)
Link: http://amigo.geneontology.org/amigo/term/GO:0046629
